Organism: Homo sapiens
Source: MSigDB 2026.2.Hs, GO biological process

Members (213):
ABL1, ABL2, ADAM10, ADAM17, ADAM8, ADTRP, AGER, AIF1, AIRE, AKIRIN1, AKT1, ALOX5, ANO6, ANXA1, APOD, APP, ARTN, ASB2, ASCL2, AZU1, BMP5, C1QBP, C3AR1, C5, C5AR1,
CADM1, CALCA, CALR, CCL1, CCL19, CCL2, CCL20, CCL21, CCL23, CCL26, CCL3, CCL4, CCL5, CCL7, CCN3, CCR1, CCR2, CCR5, CCR6, CCR7, CD200, CD200R1, CD209, CD47, CD69,
CD81, CD9, CD99, CH25H, CKLF, CMKLR1, CORO1C, CREB3, CRTAM, CSF1, CSF1R, CTSG, CX3CL1, CX3CR1, CXCL10, CXCL11, CXCL12, CXCL13, CXCL16, CXCL17, CXCR1, CXCR2, CXCR3, CXCR4, CYP7B1,
DDT, DEFA1, DEFA1B, DEFA4, DEFB104A, DEFB104B, DEFB124, DEFB131A, DOCK8, DSG4, DUSP1, EDN2, EDNRB, EMILIN1, EPS8, F11R, FADD, FLT1, FPR2, FUT4, FUT7, GAS6, GATA3, GCSAM, GCSAML,
GNAI1, GPR15, GPR15LG, GPR183, GPR25, GPR35, GREM1, HMGB1, HSD3B7, ICAM2, IL12A, IL27RA, IL34, IL6, IL6R, ITGA4, ITGAL, ITGB3, JAM2, JAM3, JAML, KLRC4-KLRK1, KLRK1, LGALS3, LGALS9,
LGALS9B, LGALS9C, LGMN, LRCH1, LYN, MADCAM1, MAPK1, MAPK3, MDK, MIA3, MICOS10-NBL1, MIF, MIR128-1, MIR146A, MIR24-1, MMP14, MMP2, MOSPD2, MSMP, MSN, MSTN, MTUS1, MYO1G, NBL1, NEDD9,
NINJ1, OXSR1, P2RX4, P2RY12, P4HB, PADI2, PDGFB, PDGFD, PECAM1, PF4, PIK3CD, PIK3CG, PLA2G7, PLCB1, PLEC, PTK2, PTK2B, PTPRO, PYCARD, RARRES2, RET, RHOA, RIPK3, RIPOR2, RPS19,
RTN4, S100A12, S100A14, S100A7, S1PR1, SAA1, SERPINE1, SIRPA, SLAMF8, SLC12A2, SLC8B1, SLIT2, SPI1, SPN, SPNS2, STAP1, STK10, STK39, TAFA4, TBX21, TGFB1, THBS1, TMEM102, TNF, TNFRSF11A,
TNFRSF14, TNFSF11, TNFSF18, TREM2, TRPM2, TRPM4, TRPV4, WASL, WNK1, WNT5A, XCL1, XG, ZAP70

Gene list: GOBP_MONONUCLEAR_CELL_MIGRATION
mononuclear cell migration
Exact source: GO:0071674
